# Increased level of xylitol in urine

Organism: Homo sapiens
Source: Human Phenotype Ontology gene annotations

An increase in the level of xylitol in the urine.

Genes with this phenotype in their diseases (1):
- RPIA (ribose 5-phosphate isomerase A): ribose-5-P isomerase deficiency (OMIM:608611)

Identifier: HP:0410074
Parent terms: is a Abnormal urine carbohydrate level
